GO0046580 negative regulation of ras protein signal transduction
Mus musculus, miEAA, miRWalk GO mature

microRNAs (20):
mmu-miR-103-3p, mmu-miR-128-3p, mmu-miR-133a-3p, mmu-miR-137-3p, mmu-miR-149-5p, mmu-miR-15a-5p, mmu-miR-17-5p, mmu-miR-1a-3p, mmu-miR-206-3p, mmu-miR-21a-5p, mmu-miR-223-3p, mmu-miR-24-3p, mmu-miR-29c-3p, mmu-miR-301b-3p, mmu-miR-34b-5p, mmu-miR-425-5p, mmu-miR-541-5p, mmu-miR-758-3p, mmu-miR-7b-5p, mmu-miR-9-5p
